GO term: insulin-like growth factor binding receptor complex
Species: Mus musculus
Database: Gene Ontology annotations
Description: A plasma membrane-localized protein complex that binds insulin-like growth factors (IGF1 or IGF2). This class includes both signaling receptor complexes, such as the insulin-like growth factor 1 receptor (IGF1R) complex, which possesses intrinsic tyrosine kinase activity and initiates intracellular signaling cascades upon ligand binding, and non-signaling receptor complexes such as the insulin-like growth factor 2 receptor (IGF2R), which functions to sequester IGF2 and regulate its bioavailability by directing it to lysosomal degradation. These complexes regulate cell growth, proliferation, survival, and development by modulating IGF signaling.
Identifier: GO:0140308
Synonyms: IGF-binding receptor complex
Parent terms: is a plasma membrane signaling receptor complex
Aspect: cellular component
Evidence codes: ISO sequence orthology

Genes annotated directly (1):
- Igf1r (insulin-like growth factor I receptor): part of, ISO
